Organism: Homo sapiens
Source: Harmonizome dataset KEGG Pathways
Set type: pathway
Association: protein-pathway associations from curated pathways
Measurement: association by literature curation

Genes (62):
PEMT, DGKD, CDIPT, PCYT1A, ETNK2, DGKE, DGKB, ESCO1, PHOSPHO1, AGPAT3, PLPP2, PLA2G12B, GPAT4, PLD2, GPAM, LYPLA2, AGPAT2, CRLS1, PLA2G12A, PTDSS1, PLA2G4A, ETNK1, PLA2G10, LYPLA1, AGPAT4,
CHAT, PISD, PLA2G2E, GPD1, CHKA, GNPAT, PLA2G3, PLA2G2D, SH3GLB1, ACHE, PLPP3, AGPAT1, DGKA, PLA2G2A, DGKI, DGKG, PLA2G1B, DGKQ, GPD1L, DGKH, PLA2G2F, PLA2G6, PLD1, DGKZ, PNPLA3,
NAA80, LCAT, CHKB, ESCO2, GPD2, PTDSS2, CDS1, CDS2, PLA2G5, PCYT1B, CHPT1, PLPP1

Set: glycerophospholipid metabolism
The chemical reactions and pathways involving glycerophospholipids, any derivative of glycerophosphate that contains at least one O-acyl, O-alkyl, or O-alkenyl group attached to the glycerol residue. (Gene Ontology, GO_0006650)
Link: http://www.genome.jp/kegg/pathway/hsa/hsa00564.html
